Gene set: abnormal intestinal lipid absorption
Species: Mus musculus (genes given as human orthologs)
Database: Harmonizome dataset MPO Gene-Phenotype Associations
Description: any anomaly in the ability of the body to take up lipids into the blood by absorption from the small intestine (Mammalian Phenotype Ontology, MP_0005342)
Link: http://www.informatics.jax.org/searches/Phat.cgi?id=MP:0005342
Set type: phenotype
Association: gene-phenotype associations from phenotyping studies of knockout mice
Measurement: association by various assays depending on phenotype

Genes (23):
- ABCB4 (ATP binding cassette subfamily B member 4)
- NR0B2 (nuclear receptor subfamily 0 group B member 2)
- ABCA1 (ATP binding cassette subfamily A member 1)
- HSD3B7 (hydroxy-delta-5-steroid dehydrogenase, 3 beta- and steroid delta-isomerase 7)
- SOAT2 (sterol O-acyltransferase 2)
- CLOCK (clock circadian regulator)
- CYP8B1 (cytochrome P450 family 8 subfamily B member 1)
- C3 (complement C3)
- PLA2G1B (phospholipase A2 group IB)
- CYP7A1 (cytochrome P450 family 7 subfamily A member 1)
- PITPNA (phosphatidylinositol transfer protein alpha)
- MUC1 (mucin 1, cell surface associated)
- PLAGL2 (PLAG1 like zinc finger 2)
- PEX1 (peroxisomal biogenesis factor 1)
- ALPI (alkaline phosphatase, intestinal)
- MOGAT2 (monoacylglycerol O-acyltransferase 2)
- CCKAR (cholecystokinin A receptor)
- PNLIPRP2 (pancreatic lipase related protein 2 (gene/pseudogene))
- PNLIP (pancreatic lipase)
- SLC10A2 (solute carrier family 10 member 2)
- CD36 (CD36 molecule (CD36 blood group))
- CEL (carboxyl ester lipase)
- NPC1L1 (NPC1 like intracellular cholesterol transporter 1)
